Organism: Rattus norvegicus
Source: miRDB v6.0
Method: targets predicted by MirTarget, scored from 50 to 100; a score above 80 is most likely real

Predicted targets, score 80 to 90 (22):
- Crispld1 (cysteine-rich secretory protein LCCL domain containing 1)
- Csdc2 (cold shock domain containing C2)
- Cstf2 (cleavage stimulation factor subunit 2)
- Dnajc14 (DnaJ heat shock protein family (Hsp40) member C14)
- Ezh2 (enhancer of zeste 2 polycomb repressive complex 2 subunit)
- Fnbp4 (formin binding protein 4)
- Galnt18 (polypeptide N-acetylgalactosaminyltransferase 18)
- Larp4b (La ribonucleoprotein 4B)
- Pank3 (pantothenate kinase 3)
- Pfas (phosphoribosylformylglycinamidine synthase)
- Ppp1r14c (protein phosphatase 1, regulatory (inhibitor) subunit 14c)
- Ppp2cb (protein phosphatase 2 catalytic subunit beta)
- Slc19a2 (solute carrier family 19 member 2)
- Sulf1 (sulfatase 1)
- Syne3 (spectrin repeat containing, nuclear envelope family member 3)
- Syvn1 (synoviolin 1)
- Tceal8 (transcription elongation factor A like 8)
- Tram1 (translocation associated membrane protein 1)
- Ttc19 (tetratricopeptide repeat domain 19)
- Ube2k (ubiquitin-conjugating enzyme E2K)
- Zbtb43 (zinc finger and BTB domain containing 43)
- Zfp148 (zinc finger protein 148)

Predicted targets, score 90 to 100 (12):
- Tspy1 (testis specific protein, Y-linked 1)
- Chmp4c (charged multivesicular body protein 4C)
- Gbe1 (1,4-alpha-glucan branching enzyme 1)
- Marchf7 (membrane associated ring-CH-type finger 7)
- Kcna1 (potassium voltage-gated channel subfamily A member 1)
- Ralbp1 (ralA binding protein 1)
- Clasp2 (cytoplasmic linker associated protein 2)
- Foxd1 (forkhead box D1)
- Med14 (mediator complex subunit 14)
- Arhgap12 (Rho GTPase activating protein 12)
- Tdrd1 (tudor domain containing 1)
- Man1a2 (mannosidase, alpha, class 1A, member 2)

Transcript models since retired from RefSeq, score 80 or more (1):
- NM_001108304

microRNA: rno-miR-192-3p
